CDPF1 (Homo sapiens): relations recorded in curated interaction databases

CDPF1 interacts with APP (BioGRID) [PMID 21832049]; BHLHE40 (IntAct/BioGRID) [PMID 25416956]; CATSPER1 (IntAct/BioGRID) [PMID 32296183]; CREB5 (IntAct/BioGRID) [PMID 32296183]; DDIT4L (IntAct/BioGRID) [PMID 32296183]; DHX30 (BioGRID) [PMID 33961781]; DHX34 (BioGRID) [PMID 33961781]; EFEMP2 (IntAct/BioGRID) [PMID 32296183]; ENKD1 (IntAct/BioGRID) [PMID 32296183]; FAM221A (IntAct/BioGRID) [PMID 32296183]; FRS3 (IntAct/BioGRID) [PMID 32296183]; HDAC4 (IntAct/BioGRID) [PMID 32296183]; HOXA1 (IntAct/BioGRID) [PMID 32296183]; KCTD9 (IntAct/BioGRID) [PMID 32296183]; LIMD1 (BioGRID) [PMID 33961781]; MISP (IntAct/BioGRID) [PMID 32296183]; MOCOS (BioGRID) [PMID 33961781]; NMD3 (BioGRID) [PMID 33961781]; PDLIM5 (BioGRID) [PMID 33961781]; PDLIM7 (BioGRID) [PMID 33961781]; PECR (BioGRID) [PMID 33961781]; PHLDA1 (BioGRID) [PMID 32296183]; PTGER4 (IntAct/BioGRID) [PMID 28298427]; SEPHS2 (BioGRID) [PMID 33961781]; SQOR (BioGRID) [PMID 33961781].
CDPF1 interacts with TFAP2D (IntAct/BioGRID) [PMID 32296183]; TOP3B (BioGRID) [PMID 35748872]; TRIP6 (BioGRID) [PMID 33961781]; UIMC1 (BioGRID) [PMID 33961781]; USP4 (BioGRID) [PMID 33961781]; VGLL3 (IntAct/BioGRID) [PMID 32296183]; ZIC1 (IntAct/BioGRID) [PMID 32296183]; ZNF620 (BioGRID) [PMID 33961781]; ZSCAN26 (IntAct/BioGRID) [PMID 26496610]; ZYX (BioGRID) [PMID 33961781].